Phenotype: decreased bile salt level
Species: Mus musculus
Database: Mouse Genome Informatics, Mammalian Phenotype annotations of single-gene genotypes
Description: reduced level of the steroid salts derived from cholesterol in the liver, produced as bile acids and secreted in the biliary system as bile salts; these play an important role in the digestion and absorption of fats
Identifier: MP:0012338
Synonyms: decreased bile amount
Parent terms: is a abnormal bile salt level; is a decreased lipid level
Child terms with annotated genes: decreased feces bile salt level (3)

Genes whose perturbation gives this phenotype (4):
- Pon3 (paraoxonase 3): Pon3<tm1Dmsh>/Pon3<tm1Dmsh> PMID:25477283
- Cyp27a1 (cytochrome P450, family 27, subfamily a, polypeptide 1): Cyp27a1<tm1Elt>/Cyp27a1<tm1Elt> PMID:11001949
- Cyp2c70 (cytochrome P450, family 2, subfamily c, polypeptide 70): Cyp2c70<em1Utr>/Cyp2c70<em1Utr> PMID:31645370
- Gramd1c (GRAM domain containing 1C): Gramd1c<tm1a(KOMP)Wtsi>/Gramd1c<tm1a(KOMP)Wtsi> PMID:38694206

Further genes annotated to more specific terms (1):
Abcb4
